# nucleus localization

Organism: Homo sapiens
Source: Harmonizome dataset GO Biological Process Annotations
Set type: biological process
Association: gene-biological process associations from curated gene annotations
Measurement: association by literature curation

Any process in which the nucleus is transported to, and/or maintained in, a specific location within the cell. (Gene Ontology, GO_0051647)

Genes (22):
CAV3, CDC42, CDC42BPA, CEP120, DCTN4, DOCK7, HHEX, HOOK3, MYH10, NTN1, PAFAH1B1, PAX6, PCM1, PTK2, SLIT1, SUN2, SYNE1, SYNE2, TACC1, TACC2, TACC3, TMEM201

Link: http://amigo.geneontology.org/amigo/term/GO:0051647
